Set: MRPL43
Species: Homo sapiens
Database: Harmonizome dataset Pathway Commons Protein-Protein Interactions
Description: mitochondrial ribosomal protein L43. Mammalian mitochondrial ribosomal proteins are encoded by nuclear genes and help in protein synthesis within the mitochondrion. Mitochondrial ribosomes (mitoribosomes) consist of a small 28S subunit and a large 39S subunit. They have an estimated 75% protein to rRNA composition compared to prokaryotic ribosomes, where this ratio is reversed. Another difference between mammalian mitoribosomes and prokaryotic ribosomes is that the latter contain a 5S rRNA. Among different species, the proteins comprising the mitoribosome differ greatly in sequence, and sometimes in biochemical properties, which prevents easy recognition by sequence homology. This gene encodes a 39S subunit protein. This gene and the gene for a semaphorin class 4 protein (SEMA4G) overlap at map location 10q24.31 and are transcribed in opposite directions. Sequence analysis identified multiple transcript variants encoding at least four different protein isoforms. [provided by RefSeq, Jul 2008] (NCBI Entrez Gene Database, 84545)
Link: http://www.ncbi.nlm.nih.gov/gene/84545
Set type: interacting protein
Association: protein-protein associations from low-throughput or high-throughput protein-protein interaction data
Measurement: association by data aggregation

Genes (780):
AARS1, AARS2, AASS, ABCB7, ABCE1, ACAD9, ACADVL, ACAT1, ACO2, ACOT9, ACP1, ACSM3, ACTC1, ACTN4, ADAMTSL4, AFDN, AFG3L2, AGFG1, AGK, AIFM1, AK2, AKR7A2, ALDH18A1, ALDH1B1, ALDH1L2,
ALDH2, ALDOA, ALYREF, ANKHD1, ANKRD17, ANP32B, ANXA1, ANXA2, AP2A1, AP2B1, AP2M1, AP2S1, APC2, APLF, APOE, APRT, ARAP1, ARCN1, ARF1, ARF5, ARL2, ARPC3, ARPC4, ARRB2, ASNS,
ATAD3A, ATAD3B, ATP5F1A, ATP5F1B, ATP5F1C, ATP5ME, ATP5MG, ATP5PB, ATP5PD, ATP5PO, ATXN2L, BOLA2, BUB3, BYSL, C1QBP, CACYBP, CAD, CAND1, CAPN1, CAPNS1, CAPZA1, CAPZB, CBL, CBX3, CCT3,
CCT4, CCT5, CCT6A, CCT7, CCT8, CD2AP, CDK1, CFL1, CHCHD1, CHCHD2, CHCHD2P9, CHCHD3, CHD4, CHMP2A, CHMP4B, CIRBP, CLIC1, CLPX, CLTA, CLTC, CNBP, CNOT1, COASY, COPA, COPS5,
COQ8A, CORO1C, COX4I1, CPSF7, CPT2, CRKL, CSE1L, CSNK1A1, CSNK1A1L, CSNK2B, CTSD, CTSH, CYCS, DAP3, DARS1, DAZAP1, DBT, DDOST, DDX1, DDX17, DDX18, DDX21, DDX28, DDX39B, DDX3X,
DDX42, DDX5, DDX56, DDX6, DECR1, DHX15, DHX30, DHX9, DIAPH1, DIMT1, DKC1, DLD, DNAJA3, DNAJC7, DNM2, DRG1, DYNC1H1, EBNA1BP2, ECH1, ECI1, EDC4, EEF1B2, EEF1D, EEF1E1, EEF2,
EFTUD2, EIF1B, EIF2S1, EIF3A, EIF3B, EIF3D, EIF3E, EIF3I, EIF3K, EIF3L, EIF4A1, EIF4E, EIF4G1, EIF4G2, EIF4H, EIF6, ELAVL1, EMD, ENO1, EPN1, EPRS1, EPS15, ERAL1, ERLIN2, ESD,
ESYT1, ETF1, ETFA, FAM120A, FARS2, FARSB, FASN, FASTKD1, FASTKD2, FBL, FERMT3, FKBP4, FLAD1, FLNA, FLNB, FLOT1, FSCN1, FUBP1, FUBP3, FUS, G3BP1, GADD45GIP1, GALK1, GAPDH, GART,
GCN1, GLDC, GLRX3, GLUD1, GMPS, GNB1, GNB1L, GRB2, GRPEL1, GRSF1, GSTK1, GSTP1, GTF2B, GTPBP10, GTPBP4, H1-10, H1-4, H1-5, H2BC11, H2BC13, H3-4, H4C6, HADHA, HADHB, HARS2,
HBA2, HBE1, HBG1, HBG2, HBZ, HDHD5, HEATR1, HIP1R, HK1, HK2, HMGB1, HMGB2, HNF4A, HNRNPA0, HNRNPA1, HNRNPA2B1, HNRNPA3, HNRNPAB, HNRNPC, HNRNPCL1, HNRNPD, HNRNPDL, HNRNPF, HNRNPH1, HNRNPH2,
HNRNPH3, HNRNPK, HNRNPL, HNRNPM, HNRNPR, HNRNPU, HNRNPUL2, HP1BP3, HSD17B10, HSP90AA1, HSP90AB1, HSPA1B, HSPA5, HSPA8, HSPA9, HSPB1, HSPD1, HSPE1, IARS1, IGF2BP1, IGF2BP2, IGF2BP3, IGF2R, IGHG1, ILF2,
ILF3, IMMT, INPPL1, IPO5, IPO7, IQGAP1, ISCA1, IST1, ITGA4, ITGA5, ITGB1, KARS1, KHSRP, KIF2C, KPNA2, KPNB1, KRT1, KRT10, KRT16, KRT18, KRT19, KRT2, KRT6A, KRT8, KRT9,
LAMTOR3, LARP1, LARP7, LARS1, LDHA, LDHB, LETM1, LGALS1, LMNA, LONP1, LRPPRC, LRRC59, LSM3, LYPLA1, LYPLA2, MACF1, MACROD1, MACROH2A1, MALSU1, MAPK1, MAPRE1, MARS1, MATR3, MBL2, MBNL1,
MCAT, MCCC2, MCM2, MCM3, MCM4, MCM5, MCM6, MCM7, MCU, MDH2, MDM2, MDN1, ME2, MEMO1, METTL17, MIF, MMAB, MMUT, MOGS, MOV10, MRM1, MRM3, MRPL1, MRPL10, MRPL11,
MRPL12, MRPL13, MRPL14, MRPL15, MRPL16, MRPL17, MRPL18, MRPL19, MRPL2, MRPL20, MRPL21, MRPL22, MRPL23, MRPL24, MRPL27, MRPL28, MRPL3, MRPL32, MRPL37, MRPL38, MRPL39, MRPL4, MRPL40, MRPL41, MRPL44,
MRPL46, MRPL47, MRPL48, MRPL49, MRPL50, MRPL51, MRPL53, MRPL54, MRPL55, MRPL58, MRPL9, MRPS10, MRPS11, MRPS14, MRPS15, MRPS16, MRPS17, MRPS18A, MRPS18B, MRPS2, MRPS21, MRPS22, MRPS23, MRPS24, MRPS25,
MRPS26, MRPS27, MRPS28, MRPS30, MRPS31, MRPS34, MRPS35, MRPS5, MRPS6, MRPS7, MRPS9, MRRF, MRTO4, MSI2, MSN, MTG1, MTHFD1, MTIF2, MTPAP, MTRES1, MYBBP1A, MYH10, MYH9, MYL12B, MYL4,
MYL6, NAA15, NAA38, NACA, NAPA, NAT10, NDUFA13, NDUFA2, NDUFA9, NDUFAF3, NDUFS1, NDUFS2, NDUFS3, NDUFS8, NDUFV1, NGRN, NIPSNAP1, NME4, NOA1, NONO, NOP2, NOP56, NOP58, NPM1, NQO1,
NSUN2, NSUN4, NTPCR, NUCLEOLIN, NUDC, NUDT21, NUP188, NUP205, NUP210, NUP214, NUP93, OAT, OXA1L, PABPC1, PABPC3, PABPC4, PAFAH1B3, PAICS, PARP1, PARS2, PCBP1, PCBP2, PCCB, PCM1, PCMT1,
PDCD10, PDCD6, PDCD6IP, PDHA1, PDK3, PFDN2, PFKL, PFKP, PFN1, PGAM5, PHB1, PHB2, PHGDH, PI4KA, PIK3R2, PIN1, PKM, PLEC, PMPCA, PMPCB, PMVK, PNP, PNPT1, POLDIP2, POLRMT,
POP1, PPA1, PPIA, PPIH, PPIL1, PPP1CA, PPP1CB, PPP1CC, PPP2CA, PPP2R1A, PPT1, PRDX1, PRDX2, PRDX3, PRDX4, PRDX5, PRDX6, PRKDC, PRMT1, PRMT5, PRORP, PRPF3, PRPF8, PRRC2C, PSMA1,
PSMA3, PSMA4, PSMA5, PSMA6, PSMA7, PSMB1, PSMB2, PSMB6, PSMC5, PSMC6, PSMD11, PSMD13, PSMD2, PSMD3, PSME3, PTBP1, PTCD1, PTCD3, PTGES3, PTPN11, PTPN23, PUM1, PUS1, PUSL1, PYCR1,
PYCR2, QARS, QKI, RAB10, RAB5C, RAC1, RAC2, RACK1, RALY, RALYL, RAN, RAP1B, RAP2B, RARS1, RARS2, RAVER1, RBFA, RBM14, RBM3, RBM4, RBMX, RCC1, RCC1L, RCC2, RFC4,
RIBC2, RPA1, RPL10, RPL10A, RPL11, RPL12, RPL13, RPL13A, RPL14, RPL17, RPL18, RPL21, RPL22, RPL23, RPL24, RPL27A, RPL28, RPL3, RPL30, RPL32, RPL35, RPL36, RPL38, RPL4, RPL5,
RPL7A, RPL8, RPLP0, RPN1, RPS10, RPS11, RPS13, RPS14, RPS15A, RPS16, RPS18, RPS19, RPS2, RPS20, RPS21, RPS23, RPS24, RPS25, RPS26, RPS27, RPS28, RPS29, RPS3, RPS3A, RPS4X,
RPS5, RPS6, RPS7, RPS8, RPS9, RPSA, RPUSD3, RPUSD4, RRP12, RSL1D1, RUVBL2, S100A7, S100A8, SARS1, SARS2, SCRIB, SDCBP, SDHA, SDHB, SEC24C, SEC31A, SEC61B, SEPTIN11, SEPTIN7, SERPINH1,
SF1, SF3B3, SFXN1, SHMT2, SLC25A1, SLC25A10, SLC25A11, SLC25A12, SLC25A13, SLC25A18, SLC25A3, SLC25A4, SLC25A5, SLC25A6, SLC2A1, SLIRP, SMARCA4, SMARCA5, SMCHD1, SNAP29, SNRNP200, SNRNP70, SNRPA1, SNRPD1, SNRPD2,
SNRPD3, SNRPF, SNU13, SNX3, SPTBN1, SRI, SRM, SRP14, SRP9, SRPK1, SRSF1, SRSF6, SSB, SSBP1, SSRP1, STAT5B, STIP1, STMN1, STOM, STOML2, STON2, STRAP, SUCLA2, SUCLG1, SUCLG2,
SUPV3L1, SYK, SYNCRIP, TAGLN2, TALDO1, TARDBP, TARS1, TARS2, TCERG1, TCP1, TEFM, TFAM, TFB1M, TFRC, THNSL1, THOC2, TIA1, TIAL1, TIMM21, TLN1, TMLHE, TNPO1, TOMM34, TOP1, TPR,
TRA2B, TRAPPC3, TRIM28, TRMT10C, TRUB2, TTC9C, TTLL12, TUBB, TUBB4B, TUFM, TWNK, TXN, TYMS, UBAP2L, UBC, UBE2M, UBE2N, UBE2NL, UBL5, UBR4, UCK2, UPF1, UQCRC1, UQCRC2, UQCRFS1,
VAMP8, VAPA, VARS1, VARS2, VASP, VCAM1, VCL, VCP, VDAC1, VDAC2, VDAC3, VIM, VPS35, VTA1, XPO1, XPO5, XRCC5, XRCC6, YARS2, YBX1, YBX3, YME1L1, YTHDF2, YWHAB, YWHAE,
YWHAG, YWHAZ, ZFR, ZNF326, ZYX
